# Dorsolateral, Brain

Organism: Danio rerio
Source: singleCellBase
Tissue: Brain

Markers, PMID 29576475 (1):
- nptx2a (neuronal pentraxin 2a)

Papers: Comprehensive Identifification and Spatial Mapping of Habenular Neuronal Types Using Single-Cell RNA_x0002_Seq
